GO term: transcription cis-regulatory region binding
Species: Saccharomyces cerevisiae S288C
Database: Gene Ontology annotations
Description: Binding to a specific sequence of DNA that is part of a regulatory region that controls transcription of that section of the DNA. The transcribed region might be described as a gene, cistron, or operon.
Identifier: GO:0000976
Synonyms: transcription regulatory region sequence-specific DNA binding
Parent terms: is a transcription regulatory region nucleic acid binding; is a sequence-specific double-stranded DNA binding
Child terms with annotated genes: RNA polymerase II transcription regulatory region sequence-specific DNA binding (132); cis-regulatory region sequence-specific DNA binding (130); RNA polymerase III transcription regulatory region sequence-specific DNA binding (10); mitochondrial promoter sequence-specific DNA binding (1); core promoter sequence-specific DNA binding (17); transcription termination site sequence-specific DNA binding (1); RNA polymerase I transcription regulatory region sequence-specific DNA binding (6)
Aspect: molecular function
Evidence codes: IBA biological aspect of ancestor; IDA direct assay; IEA electronic annotation; IMP mutant phenotype

Genes annotated directly (4):
- CHD1 (chromatin-remodeling ATPase CHD1): enables, IDA PMID:23468649
- ISW1 (chromatin-remodeling ATPase ISW1): enables, IDA PMID:23468649
- PAH1 (phosphatidate phosphatase PAH1): enables, IDA (has input INO2; has input INO1; has input OPI3) PMID:15889145
- STB3 (Stb3p): enables, IMP PMID:17616518

Genes annotated directly: enables, IBA (11):
BRE2, GAT2, LEU3, LYS14, NSI1, REB1, SEF1, SIF2, SWI1, TAF2, UGA3

Genes annotated directly: enables, IEA; IBA (4):
- ARR1 (Arr1p)
- CAD1 (Cad1p)
- YAP1 (DNA-binding transcription factor YAP1)
- YAP3 (Yap3p)

Genes annotated directly: enables, IEA (7):
YAP6, CIN5, FHL1, ACE2, YAP5, SWI5, YAP7

Further genes annotated to more specific terms (155):
ABF1, ACA1, ADF1, ADR1, AFT1, AFT2, ARG80, ASH1, AZF1, BAS1, BDF1, BDF2, BDP1, BRF1, BUR6, CAM1, CAT8, CBF1, COM2, CRZ1, CST6, CUP2, CUP9, CYC8, DAL80,
DST1, ECM22, ERT1, EUC1, FAP1, FKH1, FKH2, FLO8, FZF1, GAL4, GAT1, GCN4, GCR1, GIS1, GLN3, GSM1, GZF3, HAA1, HAP1, HAP2, HAP3, HAP5, HCM1, HMLALPHA2, HMRA2,
HMS1, HMS2, HOT1, HSF1, HTZ1, INO2, INO4, IXR1, LAP3, MAC1, MATALPHA2, MBP1, MCM1, MED4, MED8, MET28, MET31, MET32, MET4, MGA1, MIG1, MIG2, MIG3, MOT3, MSN1,
MSN2, MSN4, NCB2, NRG1, NRG2, OAF1, PDC2, PDR3, PDR8, PGD1, PHO2, PIP2, POG1, PUL4, PUT3, PZF1, RAP1, RDS2, RFX1, RGM1, RGT1, RIF1, RLM1, RME1, ROX1,
RPN4, RPO41, RRN10, RRN11, RRN6, RRN7, RSF2, RTG3, SDD4, SEN1, SFL1, SIP4, SKN7, SKO1, SMP1, SPT15, SRB4, SRB5, SRL3, SSN8, STP1, STP2, SUM1, SWI4, SWI6,
TBF1, TDA9, TEC1, TFC1, TFC3, TFC4, TFC6, TFC7, TFC8, THI2, TOA1, TOA2, TOD6, TOS8, TRI1, TYE7, UAF30, UME6, UPC2, USV1, VHR1, WHI5, XBP1, YAR1, YGR067C,
YHP1, YOX1, YRR1, ZAP1, ZNF1
